Curated Gene Ontology annotations of one organism
Evidence codes: ISS sequence or structural similarity

NADPH binding (molecular function, GO:0070402)
- KCNAB1 (Voltage-gated potassium channel subunit beta-1): enables, ISS

alcohol dehydrogenase (NADP+) activity (molecular function, GO:0008106)
- KCNAB1: enables, ISS

carbonyl reductase (NADPH) activity (molecular function, GO:0004090)
- KCNAB1: enables, ISS

potassium channel regulator activity (molecular function, GO:0015459)
- KCNAB1: enables, ISS

potassium ion transmembrane transport (biological process, GO:0071805)
- KCNAB1: involved in, ISS

cytoplasm (cellular component, GO:0005737)
- KCNAB1: located in, ISS

cytoplasmic side of plasma membrane (cellular component, GO:0009898)
- KCNAB1: located in, ISS

cytosol (cellular component, GO:0005829)
- KCNAB1: located in, ISS

membrane (cellular component, GO:0016020)
- KCNAB1: located in, ISS

mitochondrial inner membrane (cellular component, GO:0005743)
- MT-CYB (Cytochrome b): located in, ISS

plasma membrane (cellular component, GO:0005886)
- KCNAB1: located in, ISS

potassium channel complex (cellular component, GO:0034705)
- KCNAB1: part of, ISS

Organism: Mustela putorius
